Organism: Mus musculus
Source: Enrichr library Allen Brain Atlas
Set type: genes expressed above or below the brain average in a brain structure
Resource: http://www.brain-map.org/

Up-regulated or higher (301):
Acadsb, Acat1, Acot8, Acvr2a, Acy1, Adam2, Adcy6, Add3, Ak2, Akap3, Aldh18a1, Aldh6a1, Alpl, Alx3, Amigo3, Anapc4, Ankmy2, Ankrd27, Ankrd42, Ap1s2, Ar, Arhgap4, Arhgef16, Armc9, Artn,
Bnc1, Rad54l, Aurkc, Auts2, Bst1, Btn2a2, C10ORF128, C11ORF65, C15ORF39, C16ORF72, C19ORF43, C19ORF47, C21ORF62, C2cd2l, C3ORF14, C4ORF26, C9ORF142, Calhm5, Calml4, Cartpt, Casr, Ccdc146, Ccdc42, Ccin, Cckar,
Ccl24, Cd163, Cd1d1, Cd300lf, Cd38, Cdc14b, Cdh13, Cdh16, Cdh4, Cdkn2c, Cetn2, Chl1, Chmp4c, Cinp, Ciz1, Cnih3, Col25a1, Cpa3, Cpne2, Cpt1c, Crb1, Creb5, Crim1, Cyb5b, Dbn1,
Cr2, Dhcr7, Disp3, Dnajc16, Dner, Doc2b, Dsg1a, Dyrk1a, Ecel1, Ednra, Eefsec, Egln2, Enam, Entpd1, Eps8l1, Ermap, Esr1, Esr2, Esyt3, Ets2, F13a1, F8, Fads2, Fam162a, Fbxo10,
Fbxo8, Fcer2a, Fgf2, Fhl1, Fkbp9, Fli1, Folr1, Foxa1, Foxo1, Fuz, Gabrb1, Gadd45b, Gata3, Gdpd3, Get4, Gnpat, Gpr101, Gpr17, Gpt2, Greb1, Grhl1, Grik1, Gstz1, Gtf2f2, Gucy2f,
Hand1, Heph, Hes5, Hinfp, Hnf1b, Ifi35, Ift56, Il17d, Il1f10, Il2rg, Ilf2, Ilkap, Inmt, Ino80, ISY1-RAB43, Itih5, Kcne2, Kcnk13, Kdm4b, KIAA2022, Kprp, Lgals12, Lhx2, Lilra5, Lime1,
Lman2l, Lmo7, Lpl, Lrrc25, Lsamp, Lypd1, Mael, Map3k15, Marchf3, Mbtd1, Mc4r, Mcat, Memo1, Met, Metap1d, Mfrp, Mfsd2a, Mical2, Moxd1, Mrpl1, Mrpl27, Mrps5, Mstn, Mtss2, Mybpc3,
Myh4, Mylk3, N4bp2, Necab2, Nectin1, Negr1, Nhsl1, Nle1, Noc2l, Npas4, Npy2r, Nr2e1, Nr2f1, Nrp2, Nudt7, Nup160, Olfml1, Oma1, Opn1sw, Or14j1, Otx2, Oxtr, P2rx7, Pak3, Paox,
Papola, Pbxip1, Pcdh17, Pcdh18, Pcdh19, Pcdha4, Pcgf6, Pcolce2, Pde11a, Pdgfra, Pdlim1, Pdlim5, Pex5, Pias4, Pigm, Pip5k1b, Plagl1, Plxnc1, Pnck, Pnlip, Pnmt, Pnoc, Prlr, Rab27a, Rag1,
Rassf8, Rcn1, Rdh12, Rfc5, Rfx1, Rfx3, Riok3, Rpl21, Rreb1, Rrs1, Runx3, S100g, Scn5a, Sesn3, Sfswap, Six1, Slc18a1, Slc22a13, Slc22a14, Slc25a43, Slc2a3, Slc2a9, Slc31a2, Slc35a3, Slc52a2,
Slc5a3, Slco3a1, Slpi, Smoc1, Snrnp25, Son, Spag8, Spem1, Spink1, Spink8, Ssr3, Strc, Stxbp4, Svopl, Sypl2, Tfr2, Thbs3, Thra, Tmem215, Tmem237, Tmem64, Tmem9, Tomm6, Top3b, Tox3,
Trhr, Trim26, Trip4, Trmt6, Ttk, Ttr, Tusc1, Txndc11, Tyr, Ucn3, Ulbp1, Unc5d, Vrk2, Washc1, Wfikkn2, Wnt5a, Wtip, Xpo7, Yeats2, Zbtb34, Zdbf2, Zfp524, Zfp609, ZNF205, ZNF558,
Zxdc

Down-regulated or lower (300):
Tcirg1 Fkbp3 Mgat5 Clybl Cdk2ap2 Msl1 Snn C1ql4 Ano10 Ttll10 Sema7a Chpf Ceacam19 Tex13b Psmb9 Itga7 Grhl2 Cdr2l Itga5 Sowahb Llgl1 Fastkd2 Ccndbp1 Vegfb Fut4
Lims1 Vps36 Stxbp1 Lmf1 Krt71 Fmnl3 Ndufaf2 Kcnip4 Urod Fbxo32 Pygb Wars2 Snrpd3 Lancl3 Rtn4ip1 Igsf9b Cerk Abcb9 Phlpp1 Grid2ip Foxn4 Cyp24a1 OR5J2 Cpm Asb10
Rpp30 Zfp182 Ddx19a S100a4 Rnf144a Suox Pptc7 Cst8 Or51i2 Apeh C2ORF88 Sh2d1b1 Polr3k Slc39a14 Haus2 Bcl2l13 Osbpl1a Slc36a1 Acp6 Eif5a2 Cox15 Zfp30 C9orf72 Yes1 Ralb
Ankrd34b Snx6 Chchd1 B4galt5 LOC100129361 Zfhx4 Zfp628 Syt15 Garin5a Cryba4 Fth1 Mrpl34 Pank2 Gemin7 Nploc4 Bace1 Kcnrg Fam8a1 Asap1 Kif13a Zfand2a Tafa4 Chtf18 Marchf11 Nfatc2
Cxcl3 Cdan1 Lsm10 Bcar1 Rhoa Gatad1 Mul1 Alkbh3 Ndufc1 Marveld3 Ffar3 Mob4 Arhgef10l Ndufb5 Gsr C17ORF89 Pde1c Gpr75 Adipor2 Cntn6 Sgo2a Pcdhb8 Pik3c2g Fbxl17 LOC102723899
Tbc1d8b Grem1 Rxylt1 Plcl1 Zdhhc16 Pcdhga2 Chaf1b Trip11 Pip5kl1 Lsg1 G6pdx Tmem65 Sfn Rasgrp2 Inhbb Hexim2 Nxph4 Ube2d3 Letm2 Kcnj8 Cox7b Slc18a2 Pde12 Ubash3a Phf7
Pdia5 Psen2 Abca7 Gtse1 Ints12 Stox1 Themis Ccdc18 C2ORF42 Dedd2 Cnot6 Nanos3 Scn4b Kdm5d Aqp9 Gys1 Dkk4 B3gat3 Nfkbid Coro6 Chml Iars2 Cast Scrt2 TNFRSF10A
Mmp7 Sipa1l2 KIAA1377 Acyp2 Chst4 Slc25a39 Ppp1cb Slc22a23 Odam Tsc22d3 Hcn2 Ntrk1 Fn3k Ube2v2 Cacng7 Tspan11 Glrx Syt2 Lrrc8c Ndufs1 Cdyl2 Gpr179 Rab39b Arhgef15 ZNF707
Actl6a Gtpbp8 ZNF169 Clvs1 Arid3a Gp9 Asb5 St8sia1 CCL3L3 Snap91 Asb13 Clec5a Nol7 Nubp2 Lipf Mapk11 Itgb1bp1 Smarcd2 C16ORF78 Serf2 Zkscan2 Gdf3 Timd4 Nrbp1 Paqr8
Trp53i13 Panx1 Map3k8 Edem2 Tbx3 Adamtsl4 Gimap4 Trmt11 Larp4 Timm23 Rassf6 ZNF519 Fam78b Gli1 Utp3 C2ORF44 Nr1h2 Mxd1 Ntaq1 Shcbp1 Rnf166 Nme5 H1f3 Med21 Snx19
Zfp1 Rasa4 LOC100506944 Acss2 Avl9 Elovl6 Or1d2 Kdm4d C5ORF63 Ufsp2 Slc5a8 Pstk Phospho1 Mmp27 Hecw2 Ephb1 Nsmaf Plcxd2 Cdhr3 Trim16 Wfikkn1 Tektl1 Acmsd Mrpl47 Lpcat1
Slc61a1 Wwp1 Zfyve9 Kcna1 Pacsin3 Tpo Agrn Fhod3 Dand5 Cd109 Ripk2 Mepe Ogfod2 Lss Kat5 Tppp2 Cd3g N4bp3 Ube2e2 Nhlrc2 Tonsl Slc38a2 Ccnl1 Rassf4 Adamtsl3

Gene set: Medial amygdalar nucleus, posterodorsal part
